Organism: Danio rerio
Source: FishEnrichr library Phenotype GeneRIF Predicted zscore
Set type: genes predicted for the term from their co-expression with genes already linked to it

Genes (87):
angptl2b, iars1, bhlha15, foxo1a, ephb4b, mvp, krt8, ehd1b, itgb1a, sox9a, mmp14a, cxadr, bmp2a, lrp5, ar, tp63, myo5b, leg1.1, cav1, cdon, myo1cb, furina, erbb2, cavin1b, ttpa,
amotl2a, rbp4, dusp6, shbg, col18a1a, agt, mmp14b, mmp15b, notch2, sdc2, pkp2, slc26a2, ihha, cnn2, slco1d1, slc2a2, acvrl1, plxnb2a.1, gpx4a, col1a1b, tgfb3, aqp3a, cldn15lb, yap1, rab11a,
jupa, piezo1, net1, il6st, rpl5a, dhrs9, lama5, foxa2, mmp2, klf6a, cd2ap, lum, itgav, gna12a, tm4sf5, st3gal7, erbb3a, vclb, optn, leg1.2, ghrl, fgfr2, col12a1b, fn1b, hsd17b4,
igf2b, f10, tbx2b, erbb3b, creb3l2, cdo1, dio1, enc3, fev, myo1b, itga6b, gas6

Gene set: pancreatic duct
